Gene group: Apoptosome
Species: Homo sapiens
Database: HGNC gene groups
Description: The apoptosome is a large quaternary protein structure formed in the process of apoptosis. Its formation is triggered by the release of cytochrome c from the mitochondria in response to an internal (intrinsic) or external (extrinsic) cell death stimulus. Stimuli can vary from DNA damage and viral infection to developmental cues such as those leading to the degradation of a tadpole's tail.  In mammalian cells, once cytochrome c is released, it binds to the cytosolic protein Apaf-1 to facilitate the formation of apoptosome. An early biochemical study suggests a two-to-one ratio of cytochrome c to apaf-1 for apoptosome formation. However, recent structural studies suggest the cytochrome c to apaf-1 ratio is one-to-one. It has also been shown that the nucleotide dATP as third component binds to apaf-1, however its exact role is still debated. The mammalian apoptosome had never been crystallized, but a human APAF-1/cytochrome-c apoptosome has been imaged at lower (2 nm ) resolution by cryogenic transmission electron microscopy 10 years ago, revealing a wheel-like particle with 7-fold symmetry. Recently, a medium resolution (9.5 Ångström) structure of human apoptosome was also solved by cryo-electron microscopy, which allows unambiguous inference for positions of all the APAF-1 domains (CARD, NBARC and WD40) and cytochrome c. There is also now a crystal structure of the monomeric, inactive Apaf-1 subunit (PDB 3SFZ).    Once formed, the apoptosome can then recruit and activate the inactive pro-caspase-9. Once activated, this initiator caspase can then activate effector caspases and trigger a cascade of events leading to apoptosis.
Identifier: HGNC group 1341

Members (3):
- APAF1 (apoptotic peptidase activating factor 1)
- CASP9 (caspase 9)
- CYC1 (cytochrome c1)
